Organism: Pseudomonas aeruginosa PAO1
Source: iModulonDB, dataset precise411
Method: independent component analysis of an RNA expression compendium
Expression variance explained: 1.24%

Member genes:
- PA0572: hypothetical protein [Carbohydrate transport and metabolism]
- cbpD (PA0852): chitin-binding protein CbpD [Function unknown]
- PA1245: hypothetical protein
- aprD (PA1246): alkaline protease secretion ATP-binding protein AprD [Defense mechanisms]
- aprE (PA1247): alkaline protease secretion protein AprE [Cell wall/membrane/envelope biogenesis]
- aprF (PA1248): alkaline protease secretion protein AprF [Cell wall/membrane/envelope biogenesis]
- aprA (PA1249): alkaline metalloproteinase [Secondary metabolites biosynthesis, transport, and catabolism]
- aprI (PA1250): alkaline proteinase inhibitor AprI [Function unknown]
- rsaL (PA1431): regulatory protein RsaL [Transcription]
- lasI (PA1432): acyl-homoserine-lactone synthase [Coenzyme transport and metabolism]
- PA1656: hypothetical protein [Function unknown]
- PA1869: acyl carrier protein [Lipid transport and metabolism]
- lasA (PA1871): protease LasA [Cell wall/membrane/envelope biogenesis]
- hcnA (PA2193): hydrogen cyanide synthase subunit HcnA [Energy production and conversion]
- hcnB (PA2194): hydrogen cyanide synthase subunit HcnB [Energy production and conversion]
- hcnC (PA2195): hydrogen cyanide synthase subunit HcnC [Amino acid transport and metabolism]
- ambE (PA2302): protein AmbE [Secondary metabolites biosynthesis, transport, and catabolism]
- ambD (PA2303): protein AmbD [Secondary metabolites biosynthesis, transport, and catabolism]
- ambC (PA2304): protein AmbC [Secondary metabolites biosynthesis, transport, and catabolism]
- ambB (PA2305): protein AmbB [Secondary metabolites biosynthesis, transport, and catabolism]
- pqsH (PA2587): 2-heptyl-3-hydroxy-4(1H)-quinolone synthase [Energy production and conversion]
- PA2591: transcriptional regulator [Transcription]
- PA2939: aminopeptidase [Function unknown]
- rhlI (PA3476): acyl-homoserine-lactone synthase [Coenzyme transport and metabolism]
- rhlA (PA3479): rhamnosyltransferase subunit A [Lipid transport and metabolism]
- PA3535: serine protease [Post-translational modification, protein turnover,and chaperones]
- lasB (PA3724): elastase LasB [Amino acid transport and metabolism]
- PA3904: hypothetical protein [Function unknown]
- PA3905: hypothetical protein [Function unknown]
- PA3906: hypothetical protein
- PA3907: hypothetical protein [Function unknown]
- PA3908: hypothetical protein [Function unknown]
- piv (PA4175): endopeptidase IV [Amino acid transport and metabolism]
- PA4677: hypothetical protein [Amino acid transport and metabolism]

iModulon: LasR iModulon
Regulator: LasR or MvfR
Function: Pyochelin biosynthesis and Secretion (I) system
Category: Metal Homeostasis
Overlap with the known regulon: precision 35%, recall 63%
